Organism: Gallus gallus
Source: Gene Ontology annotations
Aspect: molecular function
Evidence codes: IEA electronic annotation

Genes annotated directly (1):
- NUDT5 (nudix hydrolase 5): enables, IEA

Further genes annotated to more specific terms (1):
NUDT14

GO term: ADP-sugar pyrophosphatase activity
Catalysis of the reaction: ADP-sugar + H2O = AMP + alpha-D-aldose 1-phosphate.
Identifier: GO:0019144
Synonyms: ADP-sugar diphosphatase activity
Parent terms: is a pyrophosphatase activity
Child terms with annotated genes: ADP-glucose pyrophosphatase activity (1)
